Kinase: TGFBR1 (transforming growth factor beta receptor 1)
Organism: Homo sapiens
Source: KEA3, prePPI library
Content: binding partners predicted by PrePPI

Interacting proteins (2499):
PLD1, STUB1, SUN2, CELF1, HTR1D, PSMD4, RUFY3, ITGA5, CC2D2A, CUL1, IGF1, SOX11, COL4A2, TNC, SLC8A1, TOM1L1, COBL, STAT3, PBK, ITGAV, ARNT2, FGF2, STAT5B, KANK1, PREX2,
CTNNBIP1, FERMT1, EPHA3, PXK, NKX2-8, SPRED1, TNFRSF19, HOOK1, SMARCC1, SETD2, ANXA2, UBE2B, NEK1, NAA16, MAP3K9, CTNNB1, HOXB3, RHOJ, HTATSF1, RSPRY1, ARFIP2, PRKD3, DNAJC13, PRDM1, FST,
OVOL2, TRAF4, WWTR1, KLHL24, ANKK1, SIK1, FN1, NDRG3, ZAN, ADAM15, LAMB2, SEPTIN2, CHEK2, MAPK4, PAK3, LSG1, DDR1, GAB1, MSTN, STXBP3, VCL, XPO7, RGS2, RIPK1, PLXNA3,
PLK1, RAB27A, TSSK3, CD86, HOXC10, SNX1, VRK1, WNT5A, ABI1, ECT2, NEXN, CUL4A, EMILIN1, SLC25A36, STK36, GGNBP2, MAST4, PRPF4, TRIM13, PTP4A1, INHA, RRH, CAD, GLIS3, WDTC1,
ADA, RRM2B, NCK1, HIPK2, CSNK1E, PPP1R12A, HIP1, INPPL1, MSN, GOLT1B, PTPRG, F2R, ERCC6, FBXW7, PIN1, IPO5, DNMT3B, TJP1, GRK1, KLF10, KALRN, PAPOLA, SPOCK2, SGMS1, NAA10,
RASD2, BCL10, ACVR2A, MIA3, YWHAE, GATA2, POSTN, GUCY2C, BUB1, PLEKHB1, ACVR1, ANG, PTPRU, RAB22A, GDF9, SOCS6, DYRK3, HNRNPA1, KPNA3, EVI5, EEA1, PGR, MFN2, SKI, MAPT,
STK31, KLHL35, MAMDC2, HGF, CD27, SLC30A4, TBX1, NOTCH3, XPO6, PTGES3, EGF, AP1S2, FAF1, PITX1, PRKCD, TSC2, RFX6, TMEM123, CDKL2, SALL1, HRK, KCNN4, GNAI2, ARHGDIA, PRKCG,
SPTBN2, DEPTOR, SRPRA, LAMC3, IKZF1, MAPKBP1, MDM2, GDF3, ANAPC2, EFNA1, ITGA8, SPRED3, WWC2, FGR, NEK4, HMGB2, EFNA5, BCAP29, HHIP, GPR65, FKBP6, DUSP16, FGF21, ZNF384, ADAMTS19,
TNFRSF11B, RSL1D1, FKBP1B, JUP, TTBK2, XRCC4, ARPC5, CAMK2G, APBA2, SGK3, AKT1S1, CDK8, EDNRA, TGFB1I1, CISH, VTI1B, TEK, LMTK2, FEM1B, DAZL, ASH2L, DNAJA1, BPNT2, MEX3B, VPS41,
GRK2, AKIRIN2, CAPZA2, PPP6C, CAMK1D, MAFG, MTOR, ABL1, TSG101, CSNK2A2, CDK10, GALNT1, VWA1, FGD6, UBE2L3, MAP3K4, MAP3K7, FIG4, NCOA3, ACTB, ITGA2, CDH1, IL13, IRAK4, NAA30,
DNAJB9, KPNA1, ADORA1, IL6, FOXP4, C2CD3, SOCS4, ARMC10, TRMO, PCDHB16, MAVS, RPS6KA1, PKIB, QKI, TESK2, HSF2, MATN3, CBLB, VEGFC, HNF1A, TPM1, CDK14, CCN2, CNTF, NLE1,
TNF, AXIN1, FGD5, DIPK1A, CHRNB4, PRKAR2B, SH3D19, CASP8, GRPEL2, BTRC, TFG, COL15A1, POU5F1, RIPK3, MGST1, ZIC3, NUAK2, NEK11, PKD2, MAP2K2, FURIN, ADRB2, YWHAZ, DAND5, GGA2,
IRS1, PACSIN2, COL4A1, CRKL, PKMYT1, TOMM20, RAB13, GIPC1, GSK3A, CACNA1G, MAP3K13, MELK, GOLGA4, KMT2A, FXN, TCF7L2, IL2RB, CCDC80, AURKA, FGD1, ADAM9, TAF2, EXOC5, ARPC2, OXSR1,
VRK2, LDLR, RIOX1, EPHA10, CUL2, PPP2R5C, BMP6, PRKDC, HCN2, STRAP, RAB34, NUS1, PAPPA, TOP2B, DLC1, CYB5R4, MPP1, HCK, TMX1, RPS6KA3, NEK5, ATR, USP7, PEX3, GDNF,
HOXB8, KLF6, ANXA7, DLX2, ITCH, GSX2, THOC1, OOEP, INSR, SAR1A, HOXA6, KRT84, SMO, CDKN3, TGFBR2, PIM1, MYOC, SWAP70, NDRG4, SLC11A1, PYGO2, ATF1, CTCF, TEAD4, NEK10,
SRP9, MERTK, PCNA, ADAMTS2, MSX2, THY1, HIF3A, TNKS, PAK4, DAG1, CDK4, ENC1, ERBB4, CER1, PSMD10, HIF1A, SOX30, MAPK11, LATS1, APBB2, WDR13, ECE1, CDKN2B, RIOK2, COL5A2,
CTNNA2, SOST, BTF3, ITGA6, SIPA1, CERT1, KIF5B, LNPEP, DMD, PKN3, RTN4, ANAPC4, RDX, DYRK2, RPS6KA5, MCC, ZIC1, TRPM1, PDPN, HORMAD1, VAX1, EIF4A1, GREM2, RCHY1, DUSP19,
SORBS1, SRP14, PARN, YES1, TNFSF15, STX6, STK16, DCAF12, CHN1, PROX1, CARTPT, RNF2, NRBP1, MTPN, IRX1, TRPV2, MAPK10, MAPK3, ARHGEF2, PHAX, PEG10, FYB1, EGLN3, TIE1, SUMO2,
TDRD7, EPHA5, GJA1, B2M, AHR, MAST1, DNMT3A, ACAP2, STRADB, MTX3, HIPK1, HIRA, ZEB1, DLG1, PTK2, HOPX, LAMTOR5, PIAS2, PRKACA, FGFR2, CHMP3, GLI3, BCL6, JUN, EDN1,
NPTN, CARD8, EPHA2, WEE1, BMP7, GNB4, MYO3A, SERPINH1, HOXD3, PLAU, BLNK, NKIRAS2, CCND1, SGPL1, LAMB3, STK11, ULK1, NRAS, SUZ12, POLDIP3, PAICS, SOX4, IGFBP1, BAG5, HSP90AA1,
GNAQ, SMAD3, SON, C5AR1, RGS1, TFRC, NCK2, RGS9, TTL, DDX5, SOX8, OS9, MID1, CDC42BPA, EPB41L5, PRDM6, OLIG1, REPS1, CAND1, CEP57, WLS, WNT3A, RPA1, CILK1, TEAD1,
APAF1, ALDOC, HDAC2, UBXN1, NLRP12, AMIGO1, BAG4, EPHB4, PKP2, CLEC7A, MYLIP, SIX1, EIF5A2, SOX17, TSPAN6, GDF2, CLK1, TAOK1, BCL2L1, AURKB, NFKBIB, GATA5, FGFR1, CEP120, DNAJB6,
PRKAR2A, RBM22, POU6F1, BBS2, HOOK3, RIPK2, HCLS1, YWHAH, ULK4, GRAP, CDK18, PRKD1, STK4, FKBP1A, OXT, EMP1, GRK4, SNCA, RPTOR, CDK1, CCNYL1, ENO1, MAPK9, BFAR, NXF2,
MAN1A2, ADAM17, NUP58, SRPK2, APP, FEM1A, SPOCK3, MMS19, DDIT4, MAPK6, REV1, AP4E1, OSR2, CITED2, CERK, MAP3K1, CAPZB, RUNX3, KPNA5, DNAJA3, BIRC2, RELA, NINJ1, CETN2, TIMP2,
WDR20, P2RX7, MST1R, SNUPN, GAB2, CD83, DCAF1, IRAK1, MEOX2, GHR, RPS6KC1, CAMKK1, MED1, COL4A6, AVP, COL2A1, GABPA, TTBK1, RARG, SEC24B, VPS54, PSMD5, F3, COPA, EDEM3,
HOXC6, SPIN1, STX8, CREBBP, TIAL1, EPO, MAST3, ALX4, PTPRA, PCSK9, CXADR, USP4, PAX7, HECA, BBS4, KLHL2, RNF146, PRKX, HSP90B1, LOXL2, CTSZ, APPL1, CCL2, BMP3, CDC42EP4,
CCNT1, UBD, PRNP, DHX9, ZEB2, NUDT21, CAP1, ATP2C1, NIBAN1, DDR2, TNFSF11, WWC3, CDH4, KLHL4, TGFBR1, EXOC8, DTL, MAPK8IP2, LTBP4, HOXB2, ZBTB33, CDC27, B4GALT1, VLDLR, CUL3,
STK3, SPACA3, PDPK2P, PRKRA, MLLT1, ATG3, SMG1, CSNK1A1L, HOMER1, CLIC4, SIK3, NPHP1, ITGB1BP1, ADAM10, HACD3, RAB33B, COL1A1, RPS6KA6, STK40, CELSR1, PTPRF, STX2, CSK, JAK1, MAP4K2,
BMP1, RAB8A, NDFIP2, ROR1, MAP2, P2RY12, BMP15, CSDE1, ARL8B, NF1, RELN, TGFB1, BTK, DGKE, CD80, DNM3, SPRY2, EHF, RAB2A, MAP2K7, SEMA4F, EZR, PLEKHA1, XIAP, PIK3C2B,
PHKG2, MAN2A1, GRSF1, PIKFYVE, NAPG, GRN, PANX1, IGFBP5, ALX1, MYO3B, PRRX1, USP1, MYCBP2, GPR55, EFNA2, NPR1, EP300, FOXN4, TRIOBP, POLH, PRKD2, ARL13B, SFRP2, RAB6A, TRIP6,
CHUK, BCOR, NPR3, APC, FES, SP100, DEDD, PICALM, LMCD1, RPAP3, KPNA2, ENG, SKIL, PDLIM1, TTC1, IRAK2, SH2D2A, DCAF6, CDK12, KCNJ6, CRIPTO, MORF4L2, TRAF2, CTR9, ATG5,
ITGB4, GLRA1, TSHZ1, STK38, ASPH, EIF2S1, RUNX1, SMURF2, SPP1, KISS1R, CDC42BPB, TAP2, MAP3K14, LBX1, SAMD8, VIL1, HSD11B1, PDCD10, PYCARD, AGTR1, CCM2, NASP, PIM3, EIF2AK4, RNF180,
ABCG1, TXK, EMX1, GJA10, GRK6, OSGIN2, RSRC1, ANAPC10, MUSK, GATA4, MED12, EPHA6, MPZL1, ADNP, WNK3, LNPK, PTK7, RUNX1T1, FGD3, ARHGEF1, SH2B2, CALCRL, ZAP70, GATA6, LAMA5,
PRSS3P2, CD38, NKX2-5, PSMD6, SYK, HOXC8, KATNB1, TEAD3, MAPKAPK3, RBM17, MIB2, CRYAB, DOCK2, NKX2-2, GCM2, COPB2, BRCA2, CPD, NEURL1, VAV3, FYTTD1, SCFD1, PDPK1, IL3, MAPK8IP3,
SMG5, NRP2, MOK, AP2B1, VAV1, RICTOR, COL4A3, PSKH2, RET, KLHL1, ACVRL1, RBBP5, TNNT1, ADCY6, USP33, BLZF1, NGF, ARPP19, VPS4B, ACVR1C, CDK16, RGS18, PROP1, INSRR, TRAP1,
PAFAH1B1, GNPAT, RHOD, TP53, ALDH2, AGGF1, IRS2, WWC1, TP53BP2, NUAK1, ESR1, MAP3K10, MAPK14, LMTK1, BBS7, BRD4, ERN2, SLK, AIDA, PRKCA, NGEF, HTR2B, BAIAP2L2, RANBP2, MMP9,
IFRD1, CAMK2D, WT1, ADCY3, DUSP4, IGFBPL1, RABGAP1, NBN, VCAN, STK26, CSGALNACT1, ZNF106, MRE11, SOD1, MYLK, AMHR2, STK39, TPMT, STX17, TAFAZZIN, FLNA, RAB5A, IL1RN, CDK15, EXOC1,
APOLD1, WDR44, CNST, RAB3A, GGA3, PHACTR3, COL18A1, B3GNT2, TAL1, PPP2R2A, NUMBL, KLF4, TASOR2, CASP7, MEF2C, COL8A2, FNTA, PEX10, ARHGAP6, HHEX, GRK3, DRD2, CDC42EP1, TAF1, GLE1,
JUNB, HNF1B, GSC, AKTIP, UBE2A, PKIA, NAT8, DBNL, FOXC1, UBE2Q2, ATP6AP1, AR, RPS3A, SMAD9, CBLL1, HBEGF, ARRB1, LIPA, NUP133, INHBB, POT1, FZR1, TRIM36, CEP170, SLC26A2,
SOCS2, FOXA2, RHOQ, ITSN1, ADAP2, SNAI2, NR1H2, NFKBIA, SPINT1, PEA15, SMAP2, CDKN2D, ALS2, RPL22, HINFP, ANXA3, LMTK3, AKT1, SUMO1, ARHGAP31, DUSP13B, FYRD1, ZMIZ1, NTN1, NR3C1,
ARHGEF7, TNPO1, SMAD2, MNX1, SH3RF1, ANK1, NOTCH2, ARAP1, TENT2, BPHL, STK17B, STX16, ID1, DYRK1A, SNX17, EPS15, GNAS, LEF1, SMC1A, KMT2E, HAND1, GRXCR1, BCL2L13, TSHZ3, DAZAP1,
RSF1, AKT3, SPTBN1, NF2, RAB18, TXNIP, RAD23B, PEX2, EPHX1, RALGAPB, CDK11A, RBPJ, PEAK1, BACH1, LIMA1, STK25, TOMM70, PLK5, YBX3, KRT36, PSMC3, VEGFA, VRK3, SNX2, FUT8,
GDF1, PKIG, TRAM1, RALB, PML, ANXA2P2, SOCS5, ARHGAP5, CHD7, AP2M1, BMPR1B, PAK5, GSTM3, STYXL1, ADRB3, ALDH1A2, GDF11, WASL, SRPK1, IL1B, SSR1, LEMD3, THBS1, GMCL1, NEK6,
MLX, FBXW8, CDC42EP5, GADD45G, SQSTM1, FGFR3, MAP4K5, MOB1B, ZFYVE16, DIAPH2, CDK13, FCMR, NUMB, RAD18, SIAH1, IGF2R, HES1, LMO2, PLK3, CSNK2A3, NEBL, LMO4, PARD3, ARFIP1, IQGAP1,
RIOK1, LIFR, RBL2, LHX6, DCBLD2, FKBP4, RPS6KA2, PPM1A, FRK, ACSL4, INVS, NIPBL, HDAC1, CD81, FOXC2, KPNB1, FGD4, SYNJ1, ABRA, RBBP7, PCGF2, RAB8B, ARFGAP3, JMJD6, ITPR1,
JAG1, MAP2K3, GRM1, AURKC, TAB2, CAV3, NRG1, BCL9, BARD1, NRP1, DUSP9, RAB25, PPARG, KCNJ3, LEFTY1, SORBS3, GPX1, RB1CC1, CSNK1G2, DCUN1D3, HIKESHI, MARK4, TTC27, TAF9, ABI2,
CRTAM, UCN, GPAT4, KLHL41, SGK1, ADD2, SCYL2, PDLIM3, EPS8, CDKL4, TSC1, CNKSR3, POMK, FOXO1, TP63, PRRX2, CSF1, JAK2, AAMP, RHOC, HMMR, HOXA13, EIF5, UBE2V1, PDGFD,
GNA12, CSE1L, FGF8, DCLK1, PARD6B, PRMT7, AJUBA, CDK9, TWSG1, STK17A, PIK3R2, VEZF1, NCBP1, PKN2, MIXL1, SRF, BAZ1B, NTRK1, CDKN1A, UBQLN1, UBR2, SOX6, NEK7, STAT1, ERBB2,
MINK1, SEMA3F, MATK, DVL1P1, HOXD1, BMP8B, STAT5A, IL11RA, SIRT1, RPL29, CTBP1, TP73, POLA2, PIM2, TWF1, TLR3, ONECUT1, PDGFRB, PODXL, ESR2, GNB2, SET, PGAP1, PTPRK, TLX3,
PDGFA, WBP2NL, DSCAM, IRAK3, ETNK2, RDH10, TEC, CSNK1D, RNF5, NCBP2, KAT5, PPM1L, SH2B1, NEK3, EDNRB, NR0B2, MAP2K6, CASP3, PBRM1, SOS1, ILK, CFL1, STX3, RECK, AKAP13,
RIOK3, HOXB7, OTUB1, PPP4R1, PLA2G1B, SP3, FANCL, MIF, LIMK1, COL14A1, PIWIL2, NUP50, MBTPS1, CHRNA9, FKBP15, RHOH, RAB23, TNFRSF10B, FLT3, CREG1, MAK, MC1R, KPNA6, ACVR1B, PON1,
PPP1CB, CIT, MLLT3, TGFBR3, RASA2, AIP, PRKAA2, GTPBP4, SATB1, MYLK3, ACTN1, CDC42BPG, SRCIN1, PEX5, CCNG1, OCLN, SFTPD, USO1, LUM, FBXO34, CDO1, INS, SRD5A2, REST, TCEA1,
EIF2AK3, MAPK13, IRF6, SREBF2, SOX18, TRAF5, CCNA2, AFF4, MYOF, WWOX, PLEKHA3, AAAS, NAB1, CLTC, TOM1, MAP1B, CHEK1, MMP14, CDK6, ITK, PRKCI, ACIN1, PDLIM5, C1GALT1, AXL,
UNC13B, USP11, TGFBI, IFNG, CCND3, TNKS2, PYGO1, MAP3K12, COL8A1, DPT, DNAI2, FOXS1, GSX1, PPP2CA, ZNF830, RAC3, IGFBP6, RNF6, KAZALD1, CDKL1, TIMM44, DUSP22, C1QB, RAD50, ALX3,
PIK3R3, TCF21, EPHB3, NOTCH4, TRAF6, ZFPM2, MAPK8, TLR2, SMNDC1, PDGFRA, CCDC47, RPS6KB2, BARX1, GDF7, HSPA5, PCSK1, RAB3B, SIK2, MAPK7, FSTL3, VAPA, UNCX, MYLK2, MAP2K1, SOCS3,
CTSH, ARHGEF6, RHOA, MARK1, FOXO3, PRDM2, SRPX2, RBM48, UHMK1, PDX1, EBAG9, PCM1, EXTL3, NR4A2, PLAUR, SLC30A1, EGFR, CEP43, RAB14, IGFBP3, SNX6, EPHA7, ACTN2, PLOD1, CDC16,
MSX1, INPP5J, UBE2D2, HMX2, ACSL5, MKNK2, HMGB1P1, SIN3A, NDUFS4, MAP4K1, MEIS1, ETS1, LMNA, RBL1, LHX1, TGFB3, THBD, RNF168, FGF10, TINAG, BLOC1S5, SIX4, RBM14, ROCK1, NCF1,
WDR33, TAPT1, DEAF1, SEMA5A, PRDM16, TTLL3, DMPK, SPRED2, FKBP3, CDKL5, CAMKK2, GAS7, BMP8A, IL2, PRKCQ, CENPI, PLEKHJ1, IL4R, YWHAB, ITGB1, HOXC4, FYN, SPTBN4, PPAT, APOB,
SMAD5, GNA13, XYLT1, P4HB, DGKH, TSNAX, IL10, CUBN, TRIM38, SPAG9, NKX2-6, TBK1, LRP2, PRKAR1A, TNS3, HIPK3, TLK2, CXCR4, CLK4, PRKACG, SEC61B, HOXC5, EMD, PELI1, SH2D1A,
PRDX1, VEGFB, ARIH2, TRAF1, LCK, ZFAND5, SMAD6, THOC2, ARID5B, ATL1, ABR, USP15, DUSP1, ADAM28, AKAP1, GLYAT, PLXND1, NOL8, AANAT, ING2, RPL27A, RANBP9, ALOX12, CDC14B, SEMA3C,
AGFG1, BSG, CDC20, UBE2D1, MAPRE1, CLK3, HSP90AB1, KITLG, RB1, EIF5AL1, STK33, THAP12, CASK, GALNT3, CASP6, IGFBP7, PXDN, BMX, PTEN, MECOM, CCNY, TGFB2, RASL12, CTNND1, EDA2R,
BCAR1, SENP1, SBK1, HOXD13, AP3M1, HMGB4, SNRK, NCOR2, IGF1R, DYRK1B, FOS, TMBIM6, SIX2, FADD, HGS, SACS, ZBTB16, MAP3K3, HOXB9, AMH, PRKAG2, FKBP9, ANGPT1, EIF5A, RRAS2,
CANT1, ALOX15B, ATIC, TSSK6, STAM2, NUDT4, WNT11, JARID2, RAF1, C1QC, ELF3, MAST2, MAP3K20, TAX1BP1, HSD17B12, SRP72, CSNK1G1, CAPG, LAMC1, NOG, PACSIN3, PDE3B, TBX15, EPHA8, PLXNA1,
HCFC1, IGF2, PRKAA1, KIAA1217, APLP1, SPTA1, ADAMTS3, KIT, RPS6KA4, SNTA1, PRKCZ, CCDC88A, CLU, IKBKB, BTG1, IL7, PIK3R4, GNA11, F10, TTPAL, PTK2B, NXT2, MAPKAPK5, CDKN1B, POC1B,
POLR1B, MYC, VPS36, PEX13, PRKCE, MBD4, IL26, SKAP2, AKAP5, INHBE, ARSB, DCLK2, SMG7, XPA, ITGB3, GRB10, UBE3A, USP16, SATB2, PIAS1, BMPR2, CEBPA, NKIRAS1, TRIM24, FSHB,
VCAM1, TSPAN12, HMGB1, MLPH, FBN1, FERMT2, ATXN1, TFCP2L1, MAPK1, COL12A1, NRCAM, HOXA7, CCN1, LEFTY2, ATM, CHST11, PRKAB1, RFFL, PRP4K, OSTM1, BAX, PARD6G, SGK2, SGSM3, ACACA,
WNK2, CRYAA, MCL1, B4GALT7, CSNK1A1, RBPMS, LXN, IL6ST, NLGN3, MIB1, SLIT2, PKNOX1, ACTR3, HDAC6, INHBC, YWHAG, MALT1, STAP1, MASTL, SBDS, HDAC7, UBE2N, PDE5A, TERF2, HOXB6,
PPWD1, CDYL, CBL, TOPORS, CDK7, HOXA2, GNAO1, NCKIPSD, CBX4, ERBIN, RNF139, CDK5, SNTG1, TNR, ETS2, CAPRIN2, YWHAQ, ARHGAP15, HSPG2, GLYR1, CYFIP1, TSC22D1, VMO1, TSSK2, KLF5,
GDF6, RASA1, EPHB1, MUL1, IPO7, CREB3L2, TLL1, ELL, BRWD1, INPP5K, CRCP, PLXNA2, SOD2, SRP19, YY1, MYH11, CALR, GPAA1, BAIAP2L1, TOMM40, FAR1, CDKN2C, GINS1, KPNA4, NUP37,
CAMK1G, MAPK12, ING3, SIPA1L1, PLPP3, NKX2-3, SRC, NKX6-1, RBP4, DHCR7, SERBP1, AMOT, ICMT, PLIN2, EFNB2, FBXL12, HOXC11, AXIN2, MARK3, XRCC5, ATL2, PPHLN1, S100A4, BMPR1A, CD44,
RHEBL1, DAPK2, ARRB2, USP9Y, SOX7, BCL3, MEN1, IBTK, MFGE8, ADD1, TNFSF14, ARX, ARNT, RGS14, RACGAP1, HPGD, EGLN2, CDK5R1, SENP2, TIAM1, NHERF4, MAP4K3, DVL2, MAPK8IP1, MXI1,
TNFRSF1A, LTBP2, PLA2G4A, SEC22B, NXF3, HERPUD2, CD2AP, EDF1, HOXD8, SOX2, RNF130, EGR1, CSTA, NET1, BCLAF1, CDKN1C, MAP3K6, STX7, COL3A1, BTBD2, VAV2, RTKN, TONSL, TGFBRAP1, NGFR,
IGFBP2, CFTR, RAB31, NR1H3, G2E3, TRIM35, PRDX2, ARPC1B, RFWD3, GREM1, ROR2, CDH13, DSTYK, PPP2R1A, CORO1A, UBE2D3, ABI3, ARHGEF11, PTPN11, CRK, NFE2L2, GAS1, PAK1, CDKN2A, SKIC8,
GPC3, FOXF2, MBNL1, STX12, DUSP2, PPP3CC, CSF2, PSIP1, CDC7, PRRC1, CDX4, LATS2, GBX2, GUCY2D, CAPN10, CD74, ABL2, PHKG1, PPP1R2, TRAF3IP2, UCP2, CAV1, NFKBIL1, ATRN, CCNB1,
AEBP1, MET, UBE2E1, CDC42, PIK3R1, DUSP7, PTGS2, MAP2K5, LCP1, DLG5, COPS3, EIF2AK1, BCAP31, COG7, CACNB2, VHL, HMX3, MPZL3, AMBP, PEBP1, LRP1, PDCD4, SOCS1, TLR7, DUSP6,
COL5A1, PRSS2, IP6K2, CDK11B, MACF1, PRKCB, CDC42EP2, PHIP, FGD2, TLR4, MYD88, TFAP2A, NDST1, SERAC1, LYN, SOCS7, MITF, PIGN, FER, NABP1, PTK6, TMEM67, RAE1, SPINK5, SPTBN5,
GADD45B, ADM, CCNB2, BDKRB2, WFIKKN2, NSDHL, LRP5, PDK1, CASP8AP2, STK38L, DIABLO, NEK9, TOM1L2, TNXB, PDIK1L, PTGER4, TRIB2, UBE2E3, PRLR, HMGCR, CSRNP1, PRKG2, SEC61A1, KHDRBS1, CST3,
TRPM7, CAMK4, RAB1A, HOXB5, BRSK2, ARL4D, SEC62, ARHGAP26, CHMP6, LYST, CXCL12, NOTCH1, CDK2, KDR, XRN2, INPP5D, ARL6, FKBP8, IKBKG, TBCK, UBP1, COPB1, KAT6A, FLT1, MAP3K8,
NEK2, DZIP1, BUB1B, DICER1, LGALS9, TULP3, TRPC1, DUSP11, NR2F2, PEX1, IFNAR1, BAIAP2, JAK3, PKDCC, SH2D3C, ZDHHC17, SEPTIN7, PPFIA1, NCOR1, FGFR4, CEBPB, SPTAN1, SH3GLB1, KDM5A, FZD3,
CASP2, BCL2, RPS27A, CD8A, DLL1, SOS2, REL, OGA, PAX2, MAP3K11, LRRK2, SCAP, SNX13, STAM, NECAP2, DHFR, EPHB6, PFKFB1, PPP1CC, SHC1, TTK, CDH5, AP1B1, NDEL1, CYLD,
MIER1, NTRK3, TAF9B, SMAD7, PDGFC, SHB, ASCL1, LIF, HOXD4, LIN28A, KCNK3, TRIM16, FKBP14, LRP6, SP1, SUPT6H, TAOK2, ANGPTL3, ANGPT2, COL11A1, HSF1, SDC2, TNIK, SH3PXD2B, KLHL5,
ANXA1, PARD6A, HFE, GTF2H1, BMI1, PCSK6, TICAM1, GLI1, NME2, RAC2, IGFBP4, SMAD4, DNAJC1, ATP1B1, GRK7, BCL9L, GSN, RLIM, PDCD1LG2, PLK2, STT3B, GLI2, DAPK1, WDR77, RAN,
PBX3, VPS28, RHOB, CALCA, PRKAR1B, ANAPC5, SCEL, NRIP1, RCOR1, CHM, PSMB1, KLHL20, NTN4, GATA3, MAP3K21, RHOG, MTSS2, TRIB3, BMP5, CUL5, IFT172, NAP1L1, LOX, SDCBP, BAG3,
HCAR1, NPR2, HERC4, RGS19, KSR2, ULK2, SPIN4, PTPRC, MAP4K4, ARAF, LIG4, AP5M1, PRKACB, PLEKHG2, CACNA1S, OSR1, ARPC1A, FKBPL, TOLLIP, LEPR, CDK17, RAP2A, IFT52, GIT2, SAT2,
CACNB4, RNF4, GOLPH3, NOX1, PBX1, NKX3-1, SH2B3, KAT8, IL9R, ITGB5, CHN2, HLX, MAPKAPK2, PSEN2, DUSP8, EPHB2, TSSK4, HECTD1, UBE2Z, SNX27, APOA5, ROS1, TNFSF4, TRIM25, BRAF,
NCSTN, MATR3, AKT2, CD164, SEC24A, FGF3, EIF4EBP1, UACA, PREB, TNFAIP8, LITAF, SF3B1, WAPL, SMAP1, FGF7, ELK3, STK35, TNFRSF12A, RPGRIP1L, OTP, HOXA3, ARCN1, CYP7A1, KRAS, DOCK7,
GRPEL1, TRIB1, PAK6, TNFSF10, LGALS3, PAK2, ITSN2, CLASP2, HOXA5, NKX2-1, GDF10, CSNK1G3, MAP3K2, CAMK2A, PDK3, ATP7A, ERN1, TIPARP, CDK20, RAB6B, TBP, NAB2, RGS3, HOMER3, PSEN1,
BTG2, SFRP4, LCP2, TBC1D8, ATG7, CSNK2A1, COL5A3, GOPC, VCP, DAB2, HOXA1, MTX2, PEX19, PLCG2, FOXM1, TNFSF13B, G3BP2, CD6, LMX1B, SPOPL, VKORC1, SCUBE1, CANX, WFS1, PLEK,
NEDD4, GPAM, FOXL1, PLPP1, PSME3, CXCL16, EPHA4, NUCLEOLIN, INHBA, TBPL1, KCNK18, CFLAR, PPARGC1A, ELF1, SMURF1, PLK4, GAPVD1, UNC13D, PAPOLG, NLK, GDF5, RERG, NCAN, TNK1, TAF4,
PRPF19, TAOK3, BIRC6, HNRNPK, OTUD4, STAC, SRP54, SYTL2, VPS26C, NFKB1, ERRFI1, DERL2, CDX2, PIK3CA, FZD6, XDH, AIPL1, BMAL1, FLT4, CRTAP, CAMK1, FGF12, STAR, E2F4, XAB2,
DPYSL2, BMPER, STK24, GNB3, NR4A3, TNFAIP1, LRRK1, SCGB1A1, ISLR2, CCND2, IL17F, USF1, SFN, ITGB2, RAG2, OPRD1, SUN1, HNRNPA2B1, SPTB, EIF2AK2, CLK2, NPM1, F7, THRA, SMAD1,
TDRD1, ING1, UTS2R, PDGFB, ZFYVE9, NEDD4L, GJC1, SMARCA5, PAX6, DGKD, CGRRF1, ZER1, PTCH1, API5, PKN1, VEPH1, PLXNB1, AAK1, RARA, IKBKE, RPS6KB1, LIMS1, PTPRJ, PSKH1, OLIG2,
RGS10, NODAL, KSR1, MSH6, CACUL1, HOXD10, RHPN2, GSK3B, BNIP3L, PITX2, TRIM28, FOXF1, KLK6, ESYT2, CTSK, LRP12, KBTBD2, BCHE, COL11A2, PTF1A, GIPR, TLK1, MED21, STRN3, TEX14,
FKBP5, GJA5, NCS1, USP9X, COL10A1, APOE, FOXJ1, DNAJC2, BCL11B, SEMA4D, PDLIM7, SFRP1, SNX19, ROCK2, RERE, CCL5, ELAVL1, STK32B, CITED1, RAB11A, EVX1, BBS1, SUCO, GALNT2, LGALS1,
FOXA1, UGCG, ERBB3, CD63, SOX15, REC8, TMEM9B, RALBP1, LIN7C, PTPRN, ZNF148, RGS17, DUSP10, DDX3X, TPR, FRS2, GFPT1, BMP4, SRSF11, TXN, LY6E, MBD3, URI1, DRD3, BCL2L11,
CAPN2, HOXB1, SRSF10, PPARD, TAF3, CDK5R2, PLXNB2, NRBP2, RALA, TSSK1B, TYK2, FADS1, PAX8, ISL2, ARHGEF3, IL16, DAPK3, BECN1, LAMB1, FOXE1, OTOR, HSPA4, MKNK1, WWP2, CCNK,
DLX1, BNIP3, CAPZA1, OSTF1, TCF3, PPP1R16B, TRPM6, IL6R, CYP27B1, BTBD1, VTN, DNPH1, MTSS1, PINK1, MAP3K5, APPBP2, TRAF3, GRB2, HRAS, RXRA, CREB1, TNK2, BRCA1, KLF9, GCKR,
SHH, NUP205, HMGB3, RAC1, XPO1, NDUFA9, CCNI, RRAGC, MAPK15, RAB38, GDF15, EXT1, MORC3, RYK, PRKG1, RNF14, ACVR2B, SCYL3, P4HA1, VWC2, BMP10, BAMBI, TAF8, CCNE1, ADAMTS1,
MARK2, LIMK2, NUP85, CDKL3, E2F1, MAP2K4, NAA15, OSM, PAX1, HEXIM1, ASPN, RNASEL, PTPN2, NEDD9, GRK5, OPHN1, COL1A2, DLX6, TERF1, PCSK5, AP3S1, ALK, DLX5, NEK8, APBA1,
ZNF354A, ITPKB, ARHGAP23, KCNK1, STRADA, E2F3, FSTL1, BMP2, ITGA4, SETDB1, PTPRE, DGCR8, SEMA3A, HNF4A, ASAP1, ATXN3, MYH9, CAMK2B, LTBP3, FABP9, GNAI3, MAFF, NID1, PRKCH
